Organism: Mus musculus
Source: Alliance of Genome Resources disease annotations
Evidence codes: IEA electronic annotation

Associated genes (1):
- Egr2 (early growth response 2): implicated via orthology, IEA based on EGR2 (Hsa)

Disease: Charcot-Marie-Tooth disease type 1D
A Charcot-Marie-Tooth disease type 1 that has material basis in mutation in the early growth response gene-2 (EGR2).
Identifier: DOID:0110150
Synonyms: Charcot-Marie-Tooth disease, demyelinating, Type 1D; Charcot-Marie-Tooth Neuropathy, Type 1D; CMT1D; hereditary motor and sensory neuropathy 1D; HMSN 1D; HMSN1D
Parent terms: is a Charcot-Marie-Tooth disease type 1; is a autosomal dominant disease
